microRNA set: mmu05322 Systemic lupus erythematosus
Species: Mus musculus
Database: miEAA, miRWalk Pathways mature

microRNAs (15):
- mmu-mir-483
- mmu-miR-9-5p
- mmu-miR-301b-3p
- mmu-miR-127-3p
- mmu-miR-146a-5p
- mmu-miR-17-5p
- mmu-miR-351-5p
- mmu-miR-125b-5p
- mmu-miR-24-3p
- mmu-miR-466l-3p
- mmu-miR-298-5p
- mmu-miR-190a-5p
- mmu-miR-541-5p
- mmu-miR-19b-3p
- mmu-miR-223-3p
